# Ovarian cancer stage IV

Organism: Homo sapiens
Source: DisGeNET, all sources
Class: Neoplastic Process

Score below 0.1, mostly text-mined (51):
- TP53 (tumor protein p53)
- ANXA5 (annexin A5)
- AXL (AXL receptor tyrosine kinase)
- CTLA4 (cytotoxic T-lymphocyte associated protein 4)
- CTNNB1 (catenin beta 1)
- CUX1 (cut like homeobox 1)
- CYP1B1 (cytochrome P450 family 1 subfamily B member 1)
- LPAR1 (lysophosphatidic acid receptor 1)
- EGFR (epidermal growth factor receptor)
- EPHB2 (EPH receptor B2)
- ESR2 (estrogen receptor 2)
- ETV4 (ETS variant transcription factor 4)
- GDNF (glial cell derived neurotrophic factor)
- GLS (glutaminase)
- CXCL1 (C-X-C motif chemokine ligand 1)
- HIF1A (hypoxia inducible factor 1 subunit alpha)
- IFNG (interferon gamma)
- CXCL8 (C-X-C motif chemokine ligand 8)
- IL13RA2 (interleukin 13 receptor subunit alpha 2)
- ITGA2 (integrin subunit alpha 2)
- LAG3 (lymphocyte activating 3)
- LGALS1 (galectin 1)
- MCAM (melanoma cell adhesion molecule)
- MMP14 (matrix metallopeptidase 14)
- NT5E (5'-nucleotidase ecto)
- DDR2 (discoidin domain receptor tyrosine kinase 2)
- SERPINE1 (serpin family E member 1)
- PIK3CA (phosphatidylinositol-4,5-bisphosphate 3-kinase catalytic subunit alpha)
- PIK3CB (phosphatidylinositol-4,5-bisphosphate 3-kinase catalytic subunit beta)
- PIK3CD (phosphatidylinositol-4,5-bisphosphate 3-kinase catalytic subunit delta)
- PIK3CG (phosphatidylinositol-4,5-bisphosphate 3-kinase catalytic subunit gamma)
- PLAU (plasminogen activator, urokinase)
- MAPK1 (mitogen-activated protein kinase 1)
- RAP1B (RAP1B, member of RAS oncogene family)
- CXCL12 (C-X-C motif chemokine ligand 12)
- ST3GAL3 (ST3 beta-galactoside alpha-2,3-sialyltransferase 3)
- TGFA (transforming growth factor alpha)
- TIAM1 (TIAM Rac1 associated GEF 1)
- TNFRSF4 (TNF receptor superfamily member 4)
- VCAM1 (vascular cell adhesion molecule 1)
- XBP1 (X-box binding protein 1)
- PAX8 (paired box 8)
- SORBS2 (sorbin and SH3 domain containing 2)
- SART3 (spliceosome associated factor 3, U4/U6 recycling protein)
- KLF12 (KLF transcription factor 12)
- PARK7 (Parkinsonism associated deglycase)
- KDM1A (lysine demethylase 1A)
- CD274 (CD274 molecule)
- PMEPA1 (prostate transmembrane protein, androgen induced 1)
- DCLRE1C (DNA cross-link repair 1C)
- MIR141 (microRNA 141)

UMLS: C4721779
